Organism: Candida albicans SC5314
Source: Gene Ontology annotations
Aspect: cellular component
Evidence codes: IBA biological aspect of ancestor; IEA electronic annotation

Genes annotated directly: located in, IEA (17):
- CAALFM_C103470CA (putative serine/threonine protein kinase)
- CAALFM_C106700WA (uncharacterized protein)
- CKA1 (casein kinase 2 catalytic subunit)
- CMD1 (calmodulin)
- ENG1 (endo-1,3(4)-beta-glucanase)
- FLC2 (flavin adenine dinucleotide transporter)
- GSC1 (1,3-beta-glucan synthase)
- LRG1 (Lrg1p)
- MKK2 (mitogen-activated protein kinase kinase)
- MSS4 (1-phosphatidylinositol-4-phosphate 5-kinase)
- PKC1 (protein kinase C)
- RAS1 (Ras family GTPase)
- RHO1 (Rho family GTPase)
- ROM2 (Rho family guanine nucleotide exchange factor)
- SRV2 (adenylate cyclase-binding protein)
- STE11 (mitogen-activated protein kinase kinase kinase)
- XOG1 (glucan 1,3-beta-glucosidase)

Genes annotated directly: located in, IEA | is active in, IBA (4):
- RGD3 (Rgd3p)
- CDC24 (Rho family guanine nucleotide exchange factor)
- CAALFM_C208960CA (uncharacterized protein)
- CAALFM_CR07190WA (uncharacterized protein)

Further genes annotated to more specific terms (1):
CDC14

GO term: division septum
A cell septum which forms as part of the division site and functions in the compartmentalization of a cell into two daughter cells at division. A division septum spans a cell and does not allow exchange of organelles or cytoplasm between compartments.
Identifier: GO:0000935
Synonyms: complete septum
Parent terms: is a cell septum; part of cell division site
Child terms with annotated genes: primary cell septum (3)
